Organism: Caenorhabditis elegans
Source: Alliance of Genome Resources disease annotations
Evidence codes: IEA electronic annotation

Associated genes (1):
- lin-42 (PAS domain-containing protein;Period protein homolog lin-42): implicated via orthology, IEA based on PER2 (Hsa), Per2 (Mmu)

Disease: advanced sleep phase syndrome 1
An advanced sleep phase syndrome that has material basis in heterozygous mutation in the PER2 gene on chromosome 2q37.
Identifier: DOID:0110011
Synonyms: familial advanced sleep phase syndrome 1; FASPS1; PER2-RELATED CONDITION
Parent terms: is a advanced sleep phase syndrome
